KCNA7 (Homo sapiens): relations recorded in curated interaction databases

KCNA7 interacts with SFN (IntAct) [PMID 36931259]; YWHAE (IntAct) [PMID 36931259].